maturation of SSU-rRNA
Macaca mulatta, Gene Ontology annotations

Any process involved in the maturation of a precursor Small SubUnit (SSU) ribosomal RNA (rRNA) molecule into a mature SSU-rRNA molecule.

Identifier: GO:0030490
Synonyms: SSU-rRNA maturation
Parent terms: is a rRNA processing; part of ribosomal small subunit biogenesis
Child terms with annotated genes: maturation of SSU-rRNA from tricistronic rRNA transcript (SSU-rRNA, 5.8S rRNA, LSU-rRNA) (38); rRNA acetylation involved in maturation of SSU-rRNA (1)
Aspect: biological process
Evidence codes: IBA biological aspect of ancestor; IEA electronic annotation

Genes annotated directly (8):
- RIOK2 (RIO kinase 2): involved in, IBA; IEA
- UTP4 (UTP4 small subunit processome component): involved in, IEA
- NOL11 (nucleolar protein 11): involved in, IEA; IBA
- RIOK1 (RIO kinase 1): involved in, IBA; IEA
- RIOK3 (RIO kinase 3): involved in, IEA; IBA
- NOB1 (NIN1 (RPN12) binding protein 1 homolog): involved in, IBA; IEA
- NOL7 (nucleolar protein 7): involved in, IEA
- DDX52 (DExD-box helicase 52): involved in, IEA; IBA

Genes annotated directly: involved in, IBA (8):
LSM6, NOP14, RPS19, RPS28, SNU13, SRFBP1, TRMT112, WDR3

Further genes annotated to more specific terms (38):
WDR46 UTP20 RPS13 HEATR1 TBL3 NGDN AATF NAT10 FCF1 UTP25 POP1 RRP36 PDCD11 PWP2 WDR43 RPP40 RPS21 RRP9 SLX9 RPS16 KRI1 LOC698056 TSR2 NOL10 F6SX23
NOC4L LOC698741 A0A5F7ZPG1 NOP9 TSR1 RCL1 DCAF13 ABT1 RRS1 UTP18 UTP23 DHX37 UTP6
